Organism: Drosophila melanogaster
Source: FlyBase gene groups

L-type amino acid transporters (LAT) (5):
mnd CG1607 sbm gb JhI-21

Cationic amino acid transporters (CAT) (6):
CG12531, CG5535, CG13248, CG7255, slif, tadr

Gene group: Slc7 family of amino acid transporters (SLC7)
Identifier: FBgg0000662
Parent terms: subgroup of Transmembrane carrier proteins (SLC)
Child terms with annotated genes: L-type amino acid transporters (LAT) (5); Cationic amino acid transporters (CAT) (6)
